dopamine catabolic process
Canis lupus familiaris, Gene Ontology annotations

The chemical reactions and pathways resulting in the breakdown of dopamine, a catecholamine neurotransmitter and a metabolic precursor of noradrenaline and adrenaline.

Identifier: GO:0042420
Synonyms: dopamine breakdown; dopamine catabolism; dopamine degradation
Parent terms: is a dopamine metabolic process; is a catecholamine catabolic process
Aspect: biological process
Evidence codes: IBA biological aspect of ancestor; IEA electronic annotation; ISS sequence or structural similarity

Genes annotated directly (4):
- MOXD2 (monooxygenase DBH like 2): involved in, IEA
- DBH (dopamine beta-hydroxylase): involved in, IBA; IEA; ISS
- SULT1A1 (sulfotransferase family, cytosolic, 1A, phenol-preferring, member 1): involved in, ISS
- MOXD1 (monooxygenase DBH like 1): involved in, IEA
